Organism: Homo sapiens
Source: Human Phenotype Ontology gene annotations

Genes with this phenotype in their diseases (43):
- ABCD1 (ATP binding cassette subfamily D member 1): X-linked cerebral adrenoleukodystrophy (ORPHA:139396, occasional)
- ALDH18A1 (aldehyde dehydrogenase 18 family member A1): hereditary spastic paraplegia 9A (OMIM:601162, 8/9)
- ANG (angiogenin): Amyotrophic lateral sclerosis (ORPHA:803, frequent)
- ANXA11 (annexin A11): Amyotrophic lateral sclerosis (ORPHA:803, frequent)
- ATXN2 (ataxin 2): Amyotrophic lateral sclerosis (ORPHA:803, frequent)
- BCAT2 (branched chain amino acid transaminase 2): hypervalinemia and hyperleucine-isoleucinemia (OMIM:618850, 1/1)
- CCNF (cyclin F): Amyotrophic lateral sclerosis (ORPHA:803, frequent)
- CFAP410 (cilia and flagella associated protein 410): Amyotrophic lateral sclerosis (ORPHA:803, frequent)
- CHCHD10 (coiled-coil-helix-coiled-coil-helix domain containing 10): Amyotrophic lateral sclerosis (ORPHA:803, frequent)
- CHMP2B (charged multivesicular body protein 2B): Amyotrophic lateral sclerosis (ORPHA:803, frequent)
- CHP1 (calcineurin like EF-hand protein 1): spastic ataxia 9, autosomal recessive (OMIM:618438, 2/2)
- COQ4 (coenzyme Q4): Spastic Ataxia 10, Autosomal Recessive (OMIM:620666, 1/1)
- COQ7 (coenzyme Q7, hydroxylase): autosomal recessive distal hereditary motor neuronopathy 9 (OMIM:620402, 1/3)
- DAO (D-amino acid oxidase): Amyotrophic lateral sclerosis (ORPHA:803, frequent)
- DCTN1 (dynactin subunit 1): Amyotrophic lateral sclerosis (ORPHA:803, frequent)
- ERBB4 (erb-b2 receptor tyrosine kinase 4): Amyotrophic lateral sclerosis (ORPHA:803, frequent)
- FIG4 (FIG4 phosphoinositide 5-phosphatase): Amyotrophic lateral sclerosis (ORPHA:803, frequent)
- FUS (FUS DNA/RNA binding protein): Amyotrophic lateral sclerosis (ORPHA:803, frequent)
- GALC (galactosylceramidase): Adult Krabbe disease (ORPHA:206448, frequent)
- GLE1 (GLE1 RNA export mediator): Amyotrophic lateral sclerosis (ORPHA:803, frequent)
- GLT8D1 (glycosyltransferase 8 domain containing 1): Amyotrophic lateral sclerosis (ORPHA:803, frequent)
- HNRNPA1 (heterogeneous nuclear ribonucleoprotein A1): Amyotrophic lateral sclerosis (ORPHA:803, frequent)
- LRP12 (LDL receptor related protein 12): Amyotrophic lateral sclerosis (ORPHA:803, frequent)
- MATR3 (matrin 3): Amyotrophic lateral sclerosis (ORPHA:803, frequent)
- NEFH (neurofilament heavy chain): Amyotrophic lateral sclerosis (ORPHA:803, frequent)
- NEK1 (NIMA related kinase 1): Amyotrophic lateral sclerosis (ORPHA:803, frequent)
- OPTN (optineurin): Amyotrophic lateral sclerosis (ORPHA:803, frequent)
- PFN1 (profilin 1): Amyotrophic lateral sclerosis (ORPHA:803, frequent)
- PI4KA (phosphatidylinositol 4-kinase alpha): hereditary spastic paraplegia 84 (OMIM:619621, 1/2)
- PRPH (peripherin): Amyotrophic lateral sclerosis (ORPHA:803, frequent)
- REEP2 (receptor accessory protein 2): hereditary spastic paraplegia 72 (OMIM:615625, 2/8)
- SOD1 (superoxide dismutase 1): Amyotrophic lateral sclerosis (ORPHA:803, frequent)
- SPG7 (SPG7 matrix AAA peptidase subunit, paraplegin): Primary lateral sclerosis (ORPHA:35689, frequent)
- SQSTM1 (sequestosome 1): Amyotrophic lateral sclerosis (ORPHA:803, frequent)
- TAF15 (TATA-box binding protein associated factor 15): Amyotrophic lateral sclerosis (ORPHA:803, frequent)
- TARDBP (TAR DNA binding protein): Amyotrophic lateral sclerosis (ORPHA:803, frequent)
- TBK1 (TANK binding kinase 1): Amyotrophic lateral sclerosis (ORPHA:803, frequent)
- TREM2 (triggering receptor expressed on myeloid cells 2): Amyotrophic lateral sclerosis (ORPHA:803, frequent)
- UBQLN2 (ubiquilin 2): Amyotrophic lateral sclerosis (ORPHA:803, frequent)
- UCHL1 (ubiquitin C-terminal hydrolase L1): early-onset progressive neurodegeneration-blindness-ataxia-spasticity syndrome (OMIM:615491, 1/6)
- UNC13A (unc-13 homolog A): Amyotrophic lateral sclerosis (ORPHA:803, frequent)
- VAPB (VAMP associated protein B and C): Amyotrophic lateral sclerosis (ORPHA:803, frequent)
- VCP (valosin containing protein): Amyotrophic lateral sclerosis (ORPHA:803, frequent)

Genes in whose patients this phenotype was looked for and not seen (1):
- ERLIN1 (ER lipid raft associated 1): hereditary spastic paraplegia 62 (OMIM:615681, 0/7)

Phenotype: Hoffmann sign
A Hoffmann test is performed by flicking the fingernail of the long finger, from dorsal to volar, on each hand while the hand was supported by the examiner's hand. The test was done with the neck in the neutral position and then with the neck maximally forward flexed. Any flexion of the ipsilateral thumb and/or index finger was interpreted as a positive test.
Identifier: HP:0031993
Synonyms: Hoffmann's sign
Parent terms: is a Abnormal pyramidal sign
